hypogonadotropic hypogonadism 13 with or without anosmia
Mus musculus, Alliance of Genome Resources disease annotations

A hypogonadotropic hypogonadism that has material basis in homozygous mutation in the KISS1 gene on chromosome 1q32.

Identifier: DOID:0090073
Synonyms: HH13; KISS1-RELATED CONDITION
Parent terms: is a autosomal recessive disease; is a hypogonadotropic hypogonadism; is a Olfaction Disorders
Evidence codes: IEA electronic annotation; TAS traceable author statement

Associated genes (1):
- Kiss1 (KiSS-1 metastasis-suppressor): implicated via orthology, IEA based on KISS1 (Hsa) | implicated, TAS (Kiss1<tm1Coll>) PMID:17563351; TAS (Kiss1<tm1Rla>) PMID:17595229
